Disease: Amnestic State
Species: Homo sapiens
Database: DisGeNET, all sources
UMLS: C0750907
Class: Mental or Behavioral Dysfunction

Score 0.3 or more (17):
- APP (amyloid beta precursor protein)
- AVP (arginine vasopressin)
- CSF2 (colony stimulating factor 2)
- GNAI1 (G protein subunit alpha i1)
- GNAI3 (G protein subunit alpha i3)
- GRP (gastrin releasing peptide)
- IL1A (interleukin 1 alpha)
- IL2 (interleukin 2)
- IL6 (interleukin 6)
- NGF (nerve growth factor)
- PDYN (prodynorphin)
- POMC (proopiomelanocortin)
- PREP (prolyl endopeptidase)
- TAC1 (tachykinin precursor 1)
- TRH (thyrotropin releasing hormone)
- SIGMAR1 (sigma receptor chaperone 1)
- HRH3 (histamine receptor H3)
